# PMC10042326-Table 10.XLSX-Autophagy-S10 Table ER UPR And Autophagy Genes Upregulated In FSGS MN IgAN And DN

Organism: Homo sapiens
Source: Enrichr library Rummagene signatures
Set type: gene sets mined from supplementary tables of open-access papers
Resource: https://rummagene.com/

Labelled down (69):
ACTN4, ADRB2, ATG3, ATG4A, ATG4B, ATG9A, ATP6V0A2, ATP6V0B, ATP6V0E1, CALCOCO2, CASP3, CDC37, CDK5, CHMP2A, CTSK, DAPK3, DNM1L, DRAM1, EIF2S1, EIF4G3, FEZ1, FIS1, GAPDH, HK2, HMOX1,
HSPA8, HTR2B, HTRA2, HTT, IFT20, IL10RA, KDR, MAP2K1, MAPK1, MNDA, MRAS, NRAS, NRBF2, PIK3C2B, PIK3C3, PLAA, PLK2, PLK3, PPP2CA, PTEN, PYCARD, PYHIN1, RAB8A, RGS19, RPN2,
RPS6KB2, RRAS, SH3GLB1, SNF8, SNRNP70, SPTLC2, SQSTM1, SREBF1, TCIRG1, TMEM208, TP53, TRAF6, TRIM21, TSG101, TSPO, VCP, VDAC1, VPS28, XBP1

Study: PMC10042326
